# superior temporal gyrus, left, lateral bank of gyrus

Organism: Homo sapiens
Source: Harmonizome dataset Allen Brain Atlas Adult Human Brain Tissue Gene Expression Profiles
Set type: tissue
Association: gene-tissue associations by differential expression of gene across tissues
Measurement: gene expression by microarray

High expression (172):
SLC25A26, LYRM4, MICOS10, LOC100128775, DNAJA2, RTN4IP1, ZYG11B, OAZ1, NEDD8, UBE2M, ATP5MC1P5, SMS, ZNF25, AMN1, DCK, EMC4, LYRM7, EARS2, EIF2S1, RB1CC1, PPP1R14C, COPS8, IQCB1, GABARAPL3, BCL7B,
HERC2, GNMT, TM7SF3, ZSCAN5B, THOC7, TMEM242, PRKAG1, SEC16B, ETF1, HINT1, SERP2, ATP6V1A, DCTD, C2orf69, CMTM1, SAE1, BABAM1, ARL4D, ATG5, FN3KRP, YARS2, PRPF19, TDO2, DTX4, GABARAPL1,
TIMM10, ACRV1, ARMC10, RPL31, PPIH, SPAG7, HMG20A, ING1, DPM1, DPAGT1, ZSWIM7, ARL4A, ZC3H15, KRAS, PIP4K2C, SENP2, MORF4L1, PRKDC, COX7A1, ELOC, MSL3, SLC39A4, LRRC20, RAD51D, SUMO1P1,
SNRPD2P1, MED10, COX4I1, EBNA1BP2, LOC644189, KLK5, CGREF1, FAM24A, STK4, CZIB, BAG4, DLD, RABL2A, ACTR6, FBXW2, VTI1B, COPS7A, ZNF826P, RASD1, EMC1, ZFP1, C5orf34, LOC100126784, PCMT1, SNRNP25,
HIGD1A, FCRLB, TSPYL1, PTH2R, IFT25, HK1, PRPS1, SAP18, TOMM20, COXFA4, EIF4A1P4, TEX29, CLDN4, CDC123, ATXN7L3B, THYN1, C1orf216, PRPH2, DRC4, CENPH, UBE2K, RNF166, NUDT9, PPA2, CALM1,
ENSAP3, C9orf40, MGP, LOC389895, WDR46, CHCHD4, PSMG1, MAP2K1, GOLGA5, SLC22A9, NAA20, DCTN6, MLLT11, STX19, PSMG3-AS1, MAPT, HPRT1, BHMT, TRIM51EP, MOAP1, SLC4A1AP, FEZ2, RFPL3, COA3, TOLLIP,
PDXK, ERLEC1P1, VDAC1, SNCA, BECN1, ARL3, TERF2, TSPOAP1, KAT14, LIPH, LAMB3, GOLGB1, SYCE1, SMAP2, PTPN5, DHRS11, NOMO1, TOMM22, FGF12, RPL31P11, PEX11B, TSR2

Low expression (369):
PHKA2, MXRA8, SYNPO2L, PRSS45P, PTPRCAP, TRABD, SCT, PROSER2, PLEKHN1, RFX2, FAM201B, VGLL2, ADAM15, DCD, FPGT, GSDMD, ATP1A1-AS1, LINC01144, LRP1, CASP12, SPOUT1, LEMD2, CIMAP1B, CXCL8, MAGEC2,
ANKRD53, PCDHGB1, SHPK, MASP1, CBARP, CHST12, TP73, ICAM4, TYMP, OASL, CIMAP2, CRB2, ITGB4, TCF7, MTRR, UTP23, ZIC3, OR1E2, GPR146, TZMP1, GPR37L1, LGALS4, PLCD1, UNC13D, GPR35,
ELN, C16orf82, DNAH3, AHCYL1, S100A14, PRRX1, SOAT2, ARHGEF1, TRIOBP, NTN1, CSF2RB, NBPF8, ZNF746, DNAJB13, CNKSR1, G6PC3, TNK1, OPLAH, GH1, MXD3, ELOVL2, ZNF252P, IRF1, PNN, AHNAK,
INSL4, APOBEC3D, LRP5, BTBD17, ACAP1, LYZL6, LFNG, PLA2G12A, SERPINF2, PDE6G, LLGL1, GAPDHS, SP3, HLA-G, NDUFS7, CXCR1, ATG4A, KLHDC7A, PAPOLA, SLC1A5, ALKBH7, PPY, FLJ42393, TRIP10, EPHX3,
ESPNL, ARSI, ARHGAP19, FREY1, DBR1, RXFP3, C1GALT1C1, S1PR1, LHX9, CACNG5, LAMB2, SLC22A6, FERMT3, NACC2, ACOT11, TAC4, COL6A6, TOB1, ZNHIT2, SUPT20H, KRTAP12-1, PABPC1, NPFFR1, PGF, CWC15,
GPRC5C, NUTM2D, MIP, AKT1S1, LMCD1, PAX7, ZBTB20, S100A2, IL12RB1, CBLC, OAS3, NR0B2, SLC27A1, CBX8, TPTEP1, CCDC78, PTTG1IP, LRRC8E, CYP39A1, OR2A20P, CASP9, PFKFB4, MCM3AP-AS1, NPC1L1, ENPP7,
IL32, SOX18, ATP1B2, KLF1, PPARA, SPATA25, FOXC2, FXYD1, HLA-F, DCXR, OR6N2, RO60, GTF2I, TTC12, LTB4R2, H1-2, PLXNB1, H2AJ, SLC5A10, NBPF10, PRTG, SAMD9L, NDNF, PROCA1, PMFBP1,
PPP2R1B, GUCA2A, SMO, DAND5, CLDN3, MIR1-1HG, ALDH3B2, SERINC4, NATD1, SLC2A10, COX4I2, WWOX, ZBTB42, BTN2A3P, ATF7IP, GDPD3, ABLIM1, BRD10, TGIF2, ZNF114, UBTD2, MTA2, DHTKD1, MARVELD2, LMOD2,
GPR39, EFNA4, XRCC3, DTX2, FFAR2, NRTN, FBLN1, PRICKLE3, KDELR1, REEP4, LRRC72, MMP11, ALDH16A1, FGFR4, C6orf132, BMP1, C8orf88, AMIGO3, TPP2, TSEN54, LOC388849, MTG1, ZNF805, UCMA, CSF1,
KBTBD13, C10orf53, CYP3A4, GKN1, GNLY, DHX34, PCDHGB7, KRTCAP2, LCN9, GPHA2, MLC1, MCHR2-AS1, ABHD4, LRRC4B, CIMIP7, CGAS, GIPC3, IL1R1, ZNF570, FAM167A-AS1, YBX1, TAT, TCF23, PBDC1, CDK3,
BBX, CDH24, CYP2W1, IL21R, COL6A2, STIMATE, ARID1B, CALCB, PSME1, EFNA2, C16orf54, SEMA4G, NTF3, ARHGEF5, ZNF462, FN3K, H2AC16, PHF7, MSTN, HOGA1, HLA-E, LRRC8A, ORAI3, MUSK, TBX21,
NFATC4, PLXNA3, GINM1, SOS1, R3HDML, ZNF687, HCAR3, SSX5, POLR1G, KRTAP12-4, COA4, ZBTB10, PCDHGB2, TXNDC15, SDC2, TP53, PRR35, TRIP13, LRIT1, GCH1, KRTAP19-4, PCDHGA7, SMAGP, TRAF3IP2, NFATC1,
C5orf46, FCER2, ADIG, DNAJC3, IL17RB, HSBP1L1, TCN2, ITGAL, DNAAF3, LOC79999, IRX1, TAS2R50, PLEKHF2, TMCO2, ACACB, RAB8A, SH2D6, FXR1, TPSG1, OBP2B, TRIM21, APOL5, EVA1B, ALOX15B, MAU2,
BHLHA15, SLC35G1, THAP9, DOK3, PABPC4L, FAM222B, PLXNB3, AGT, YIF1B, TTLL4, TM6SF2, ANKLE1, RBMS2, PGM5, RAB20, LONRF3, FBXW8, ARAP1, PICALM, KRT8, H2AC13, CHST14, SNAI1, ACAD10, RFNG,
DBX1, FAM222A-AS1, TEX13B, EPHX1, IZUMO1R, KRT17P5, NFIA, LRRC45, ERBB2, TCEA1, OR11H12, PYGO1, TST, OR10H1, RTP2, RNU12-2P, AIG1, PRSS53, FOLR1
